GO term: prostaglandin biosynthetic process
Species: Macaca mulatta
Database: Gene Ontology annotations
Description: The chemical reactions and pathways resulting in the formation of prostaglandins, any of a group of biologically active metabolites which contain a cyclopentane ring.
Identifier: GO:0001516
Synonyms: prostaglandin anabolism; prostaglandin biosynthesis; prostaglandin formation; prostaglandin synthesis
Parent terms: is a prostaglandin metabolic process; is a prostanoid biosynthetic process
Child terms with annotated genes: cyclooxygenase pathway (9)
Aspect: biological process
Evidence codes: IBA biological aspect of ancestor; IEA electronic annotation; ISS sequence or structural similarity

Genes annotated directly (6):
- PTGDS (prostaglandin D2 synthase): involved in, IEA; ISS
- A0A1D5QRA2: involved in, IBA; IEA
- PTGIS (prostaglandin I2 synthase): involved in, IBA; IEA; ISS
- PTGES (prostaglandin E synthase): involved in, IBA; IEA
- PRXL2B (peroxiredoxin like 2B): involved in, IBA; IEA; ISS PMID:18006499
- PTGES3 (prostaglandin E synthase 3): involved in, IEA; IBA

Genes annotated directly: involved in, IEA (9):
- CD74 (CD74 molecule)
- DAGLB (diacylglycerol lipase beta)
- LOC717517 (group 10 secretory phospholipase A2)
- PLA2G4A (phospholipase A2 group IVA)
- PNPLA8 (patatin like phospholipase domain containing 8)
- PTGES2 (prostaglandin E synthase 2)
- PTGS1 (prostaglandin-endoperoxide synthase 1)
- PTGS2 (prostaglandin-endoperoxide synthase 2)
- TBXAS1 (thromboxane A synthase 1)

Further genes annotated to more specific terms (1):
- CTHRC1 (collagen triple helix repeat containing 1)
